Organism: Rattus norvegicus
Source: miEAA, GO Annotations indirect mature

microRNAs (7):
- rno-miR-145-5p
- rno-miR-378a-3p
- rno-miR-499-5p
- rno-miR-106b-5p
- rno-miR-93-5p
- rno-miR-378a-5p
- rno-miR-1-3p

microRNA set: negative regulation of protein kinase activity (GO:0006469)
